Organism: Homo sapiens
Source: DIANA-TarBase v9

Targets supported by HITS-CLIP (308):
AARS1, ABCA1, ACOX1, ADNP, AFF1, ALDOA, ALKBH1, ALKBH5, AMOTL2, AP1G1, AP5M1, ARHGAP21, ARHGEF17, ARHGEF25, ARIH1, ASH1L, ASXL3, ATF7IP, ATP2B4, ATP6AP1, ATP6V0A1, ATP6V1A, ATP6V1C1, ATP7A, ATRX,
B4GALT6, BACE1, BAHCC1, BEX4, BMPR2, BPNT2, BTBD9, BTRC, C11orf87, C1orf216, C2CD5, CACNA1D, CACNG3, CADPS2, CAMK1D, CAMK2G, CAMKV, CAMTA1, CAPZB, CCDC28A, CCN3, CDIP1, CDKL2, CDV3, CELA3A,
CELA3B, CELF1, CEP120, CEP85L, CERK, CHD7, CHL1, CHMP7, CNST, COBLL1, COPS7B, COQ5, CPEB4, CPLX2, CPNE1, CSRNP2, CSRP1, CYLD, DAAM1, DDB1, DDI2, DHX9, DISP2, DKK3, DLG3,
DNAJC2, DNAJC6, DNMT1, DPY19L4, DPYSL2, DTX3L, DYNLL2, EDC3, EDRF1, EIF2AK1, EIF3I, EIF3M, EIF4E2, EIF4G1, ELFN2, ELOVL2, EMC1, EMC4, ENO2, ENSG00000257921, ENSG00000272897, ENSG00000286001, EPHA3, EPHA4, EPHA5,
ERBB4, ERBIN, ERGIC1, ERH, ETS1, FAM13B, FAM219A, FASN, FAT4, FBXO21, FGD4, FGF13, FHL5, FLRT2, FMR1, FOSB, FUT8, G3BP1, G3BP2, GALC, GCH1, GFOD1, GIGYF1, GLCE, GLS,
GPBP1, GPR158, GRIA2, HERC1, HERC3, HIPK1, HSPA1A, HSPE1-MOB4, IARS1, IGSF9B, IL1RAP, INF2, INSIG2, INSR, JUP, KALRN, KCNH1, KCNS1, KDM1A, KDM3A, KIAA1549L, KIF1A, KLF6, KLHL22, KLHL23,
KPNA4, KRIT1, LAMB2, LAMTOR5, LOC112694756, LRBA, LRP1, LTBP1, MAGI2, MAN2A2, MAP1B, MAP2, MAPKAPK2, MARCHF3, MED13, MEF2C, MEIS1, MET, MKRN2, MOB4, MPRIP, MSANTD3-TMEFF1, MSH6, MSL1, MYCBP2,
MYO6, NALCN, NAMPT, NCAM1, NCAM2, NCOA6, NDRG4, NEO1, NEURL1, NFASC, NOVA2, NPEPPS, NR3C2, NRBF2, NRXN1, NUP153, OPA1, OPCML, PARP14, PCGF5, PDE4D, PDK2, PDK3, PDS5A, PDXK,
PEG3, PELI2, PHAX, PHF2, PIM2, PIM3, PLEKHM3, PLP1, PNMA8C, POLDIP2, POU2F1, PPM1A, PPP1R3F, PRP4K, PSMA5, PSME4, PTPN12, PTPN3, PTPRK, PTPRR, PUM1, PURA, RAB12, RAB9B, RACK1,
RBM3, RBPJ, RBX1, REEP5, RGP1, RIC8B, RIMBP2, RIMKLA, RNF11, RNF145, RRAGB, RTCB, RTF1, SETD2, SEZ6L, SF3A1, SHB, SLC26A2, SLC35B4, SLC41A1, SLC4A1AP, SLC6A17, SLC6A8, SLC7A11, SLIT2,
SMAD2, SMAD7, SMAP2, SMOC1, SNX27, SOCS6, SORL1, SPATA6, SPEN, SPIRE1, SPTBN1, SREBF2, SREK1, SRPX, SSRP1, STXBP5, SUCLG1, SV2A, SYT1, TAF15, TANC1, TBL1X, TCP1, TCTN2, TENM3,
TENT5C, TGFBR2, TM9SF2, TM9SF4, TMEFF1, TMEM178B, TNPO2, TRAM2, TRIM11, TRIM17, TRIM33, TSACC, TSFM, TXNIP, UBE2K, UBE2O, UBR4, UHRF2, USP7, VAPA, VAPB, VCPIP1, VPS13C, VWF, WIPF2,
YIPF4, ZBTB10, ZBTB11, ZBTB16, ZDHHC17, ZFHX3, ZFR, ZRANB1

Targets supported by HITS-CLIP, PAR-CLIP (2):
PPTC7, TBL3

Targets supported by Luciferase Reporter Assay (1):
CD82

Targets supported by Luciferase Reporter Assay, Western Blot, qPCR (3):
- E2F1 (E2F transcription factor 1)
- PTPN1 (protein tyrosine phosphatase non-receptor type 1)
- USF2 (upstream transcription factor 2, c-fos interacting)

Targets supported by PAR-CLIP (41):
- FOS (Fos proto-oncogene, AP-1 transcription factor subunit)
- CDK1 (cyclin dependent kinase 1)
- KCNC4 (potassium voltage-gated channel subfamily C member 4)
- ZNF460 (zinc finger protein 460)
- MT-ND6 (mitochondrially encoded NADH dehydrogenase 6)
- DCAF15 (DDB1 and CUL4 associated factor 15)
- NGRN (neugrin, neurite outgrowth associated)
- NUP58 (nucleoporin 58)
- ACACA (acetyl-CoA carboxylase alpha)
- SPEG (striated muscle enriched protein kinase)
- PCNX3 (pecanex 3)
- FAF1 (Fas associated factor 1)
- ZBTB18 (zinc finger and BTB domain containing 18)
- KLHDC3 (kelch domain containing 3)
- NR1H4 (nuclear receptor subfamily 1 group H member 4)
- TGFBRAP1 (transforming growth factor beta receptor associated protein 1)
- HOXC10 (homeobox C10)
- CANX (calnexin)
- PSMD11 (proteasome 26S subunit, non-ATPase 11)
- PIK3C2B (phosphatidylinositol-4-phosphate 3-kinase catalytic subunit type 2 beta)
- SENP5 (SUMO specific peptidase 5)
- MCM6 (minichromosome maintenance complex component 6)
- YWHAB (tyrosine 3-monooxygenase/tryptophan 5-monooxygenase activation protein beta)
- LSM4 (LSM4 homolog, U6 small nuclear RNA and mRNA degradation associated)
- DFFA (DNA fragmentation factor subunit alpha)
- SSR1 (signal sequence receptor subunit 1)
- ITFG1 (integrin alpha FG-GAP repeat containing 1)
- NECAP1 (NECAP endocytosis associated 1)
- TAF4B (TATA-box binding protein associated factor 4b)
- ARSJ (arylsulfatase family member J)
- MRPS30 (mitochondrial ribosomal protein S30)
- DIAPH1 (diaphanous related formin 1)
- NUP160 (nucleoporin 160)
- PHLDB3 (pleckstrin homology like domain family B member 3)
- RNF2 (ring finger protein 2)
- ZNF12 (zinc finger protein 12)
- PBX1 (PBX homeobox 1)
- NUCKS1 (nuclear casein kinase and cyclin dependent kinase substrate 1)
- CCNG1 (cyclin G1)
- CLTC (clathrin heavy chain)
- HSP90AA1 (heat shock protein 90 alpha family class A member 1)

microRNA: hsa-miR-362-3p
